Relations of Homo sapiens COL3A1 in MSigDB transcription factor motif sets, through Pathway Commons

COL3A1 has its expression controlled by CEBPG; CREB1; FOXM1; LEF1; ZBTB18; ZNF384.